GO term: cellular response to selenium ion
Species: Escherichia coli K-12
Database: Gene Ontology annotations
Description: Any process that results in a change in state or activity of a cell (in terms of movement, secretion, enzyme production, gene expression, etc.) as a result of a stimulus from selenium ion.
Identifier: GO:0071291
Parent terms: is a response to selenium ion; is a cellular response to metal ion
Aspect: biological process
Evidence codes: IEP expression pattern

Genes annotated directly (1):
- sodA (superoxide dismutase (Mn)): acts upstream of or within, IEP PMID:11872706
